Organism: Candida albicans SC5314
Source: Gene Ontology annotations
Aspect: biological process
Evidence codes: IEA electronic annotation

Genes annotated directly (2):
- DBF2 (serine/threonine-protein kinase): acts upstream of or within, IEA
- RHO1 (Rho family GTPase): acts upstream of or within, IEA

GO term: positive regulation of primary cell septum biogenesis
Any process that activates or increases the frequency, rate or extent of primary cell septum biogenesis.
Identifier: GO:1905758
Parent terms: is a positive regulation of cellular component biogenesis; is a positive regulation of mitotic cytokinetic process; is a regulation of primary cell septum biogenesis
Regulates: positively regulates primary cell septum biogenesis
